AKAP8 (A-kinase anchoring protein 8)
Homo sapiens, ChEA3 tissue library, colon

Content: genes co-expressed with the factor in samples of this tissue

Co-expressed genes (300):
SRRT, RBM17, SFSWAP, RBM10, DAZAP1, BRD1, SAFB2, SRSF4, DGCR8, HNRNPDL, SRSF6, CLK2, USP7, ZDHHC7, ZNF202, UPF1, SLTM, DDX23, SART1, SRSF7, MRM3, HNRNPH1, SF3B2, SAFB, PNN,
DHX38, GMEB2, CTBP1, KMT2B, KAT8, KDM2A, TBC1D9B, ACIN1, UBTF, FUS, CTBP2, SRSF3, YBX1, ILF3, HNRNPF, RRP36, RBM4, KHDRBS1, REXO1, BRD9, MAML1, DDX24, FLII, BRD2, RANBP9,
SRRM2, USP19, TENT4A, INO80, DDX5, NFATC2IP, KDM3B, ZNF335, WAC, ANKRD11, SUPT6H, STRN4, CROCC, MAN2A2, NSD2, TRA2A, TATDN2, STK36, CHD4, MUM1, TOP1MT, STK11, DDX42, DXO, VPS26B,
CRAMP1, RBM19, CNTROB, RABL6, DNAJA2, LMNB1, EIF2B5, YBX3, UBE3B, RNF40, SSRP1, NELFB, MCM3AP, WDR6, RPL14, ATP13A1, NOP2, VPS4A, PPP6R2, NAP1L4, CHD3, RBBP6, ZBTB14, DCAF5, FTSJ3,
CSNK1G2, RPS2P5, YWHAH, UBP1, UBE2Q1, FBH1, ZNF276, SNRNP200, AP3D1, NAT10, POLG, RNF220, DGKD, KAT2A, ANP32B, NPIPA1, CTCF, CPSF1, AKAP17A, DDX51, TUBGCP6, IDH3B, PHRF1, CCNL2, SF1,
CC2D1B, CUL3, FNBP4, AARS2, TBC1D10B, ZNF598, SCRIB, PABPC4, GIGYF1, RP11-2C24.9, RPL27, LZTR1, ENTR1, GSPT1, EDC4, KCMF1, XAB2, PAF1, KLHDC4, EIF4G1, INPPL1, GNB1, ZXDC, CEP95, U2AF2,
CTB-50L17.10, TCP1, KMT5A, SAMD1, DNMT1, AKT1, RAF1, CCDC124, GTF3C1, TCF25, TERF2, LRP5L, SIN3B, LARP4B, EIF3A, TAF5L, ZNF700, GTF2F1, USP48, VPS16, SUGP2, SRSF9, PARP6, MTCH1, WDR82,
PTBP1, NCAPH2, RPL30, REPS1, CUL4A, OGFOD3, FARSA, PAN2, LUC7L2, AIMP1, RP11-1212A22.4, MACROH2A1, CNOT3, ATAD3B, ELAVL1, DDX54, CLASRP, AC068134.10, RHOA, HNRNPD, PTPRA, SYMPK, TTC31, HNRNPM, OSBP,
RALGDS, PILRB, TMEM259, SMARCC1, SLC25A28, DRC4, POFUT2, CSNK2A2, GNL2, ILKAP, ANAPC2, PPP1R26, TRAF4, EML3, LSM14B, PHF2, MTA1, FBRSL1, MIEF1, PPP1R12C, DDX46, NASP, ZSCAN29, ZC3H18, ZNF592,
RPL19, ZNF318, EIF3D, GON4L, EP400, MYO9B, EME2, SNRNP70, CD2BP2, TAF1C, MIS12, OTUD5, SPEN, PYCR2, RFX1, KANSL3, PRRC2B, SEC31B, GTPBP4, ZNG1B, OTUD3, SNAPC4, DYRK1A, SRP68, NAXD,
ASXL1, TCF3, BUD23, HIRA, PPP5C, CREBBP, EIF5, POGZ, LETM1, CNBP, GOLGA8A, AFG3L1P, SELENOO, MLLT1, RNF31, MAP2K7, FBXO11, PACS2, RP11-159D12.5, RP11-343C2.11, ZNF316, TRIM11, TSSK4, CDV3, MMS19,
CDC37, ZNF384, HDLBP, MBD3, PPP2CA, CHAF1A, GTPBP6, SGSM2, DUS1L, PPTC7, TNRC6A, TACC3, WASH2P, RP11-231C14.4, PTOV1, UBC, FAM193B, ZNF513, RIOX2, HNRNPK, VCP, ATAD3A, USP5, AIFM1, CPT1B
